# enucleation

Organism: Rattus norvegicus
Source: Gene Ontology annotations
Aspect: biological process
Evidence codes: ISO sequence orthology

The process in which nucleated precursor cells lose their nucleus.

Genes annotated directly: acts upstream of or within, ISO (4):
- Rab10 (RAB10, member RAS oncogene family)
- Ehbp1l1 (EH domain binding protein 1-like 1)
- Dnm1 (dynamin 1)
- Bin1 (bridging integrator 1)

Further genes annotated to more specific terms (6):
Nemp1, Hdac6, Diaph3, Plek2, Rac1, Rac2

Identifier: GO:0090601
Parent terms: is a cellular component disassembly
Child terms with annotated genes: erythrocyte enucleation (6)
